Organism: Danio rerio
Source: Alliance of Genome Resources disease annotations
Evidence codes: IEA electronic annotation

Associated genes (1):
- galm (galactose mutarotase): implicated via orthology, IEA based on GALM (Hsa)

Disease: galactosemia 4
A galactosemia characterized by persistent congenital galactosemia due to deficiency of the enzyme galactose mutarotase that has material basis in homozygous or compound heterozygous mutation in the GALM gene on chromosome 2p22.
Identifier: DOID:0060969
Synonyms: GALAC4; galactosemia IV; galactosemia type 4; galactose mutarotase deficiency; GALM deficiency; GALM-RELATED CONDITION
Parent terms: is a galactosemia
